GO term: mitochondrial tyrosyl-tRNA aminoacylation
Species: Drosophila melanogaster
Database: Gene Ontology annotations
Description: The process of coupling tyrosine to tyrosyl-tRNA in a mitochondrion, catalyzed by tyrosyl-tRNA synthetase. In tRNA aminoacylation, the amino acid is first activated by linkage to AMP and then transferred to either the 2'- or the 3'-hydroxyl group of the 3'-adenosine residue of the tRNA.
Identifier: GO:0070184
Parent terms: is a tyrosyl-tRNA aminoacylation; is a tRNA aminoacylation for mitochondrial protein translation
Aspect: biological process
Evidence codes: IBA biological aspect of ancestor; ISS sequence or structural similarity

Genes annotated directly (1):
- TyrRS-m (Tyrosyl-tRNA synthetase, mitochondrial): involved in, ISS; IBA
